Organism: Homo sapiens
Source: Probes & Drugs

Targets (5):
- OPRM1 (opioid receptor mu 1): biochemical pActivity 4.55
- SLC6A3 (solute carrier family 6 member 3): inhibitor; biochemical pActivity 6.07; cellular pActivity 5.43
- ADRA1A (adrenoceptor alpha 1A): biochemical pActivity 7.22
- SLC6A2 (solute carrier family 6 member 2): inhibitor; biochemical pActivity 6.19; cellular pActivity 6.22
- SLC6A4 (solute carrier family 6 member 4): inhibitor; biochemical pActivity 7.82; cellular pActivity 7.77; drug target

Compound: DESVENLAFAXINE
